GO term: corticospinal neuron axon guidance through spinal cord
Species: Sus scrofa
Database: Gene Ontology annotations
Description: The process in which the migration of an axon growth cone of a pyramidal cell that is part of the corticospinal tract is directed after decussation through the spinal cord in response to a combination of attractive and repulsive cues.
Identifier: GO:0021972
Synonyms: corticospinal neuron axon pathfinding through spinal cord
Parent terms: is a axon guidance; part of corticospinal neuron axon guidance
Aspect: biological process
Evidence codes: IEA electronic annotation

Genes annotated directly (1):
- SLIT2 (slit guidance ligand 2): involved in, IEA
